VO4/5 motor neuron
Drosophila melanogaster, Alliance of Genome Resources curated wild-type expression

Motor neuron that develops from the neuroblast NB7-1 lineage. It innervates the internal ventral oblique muscles 4 and 5, which are found in larval abdominal segments A1 to A7. Its dendritic arborization occupies the medial domain of the ventral nerve cord neuropil. It exits the ventral nerve cord via the anterior root of the intersegmental nerve, fasciculating with the ISNd nerve branch and it innervates the VO4 and VO5 muscles via intermediate-sized type I boutons (Hoang and Chiba, 2001; Banerjee et al., 2016). These neurons (at least in A1 to A4) die during metamorphosis (Banerjee et al., 2016).

Identifier: FBbt:00110285
Synonyms: MN-VO4/5 neuron; MN15/16-I
Parent terms: is a lineage NB7-1 primary motor neuron; is a abdominal segment motor neuron; is a type Ib motor neuron; is a larval internal muscle motor neuron; is a larval ventral A1-7-innervating ISN motor neuron

Genes expressed here (1):
- exex (extra-extra): (third instar larval stage, in situ reporter) PMID:27168166
